# Charcot-Marie-Tooth disease, demyelinating, type 1G

Organism: Homo sapiens
Source: GenCC gene-disease validity submissions

Genes (1):
- PMP2 (peripheral myelin protein 2): moderate (autosomal dominant, Ambry Genetics); strong (autosomal dominant, Labcorp Genetics (formerly Invitae)) PMID:20301384 PMID:24849898; supportive (autosomal dominant, Orphanet) PMID:26828946; moderate (autosomal dominant, PanelApp Australia) PMID:26257172 PMID:26828946

Identifier: MONDO:0033135
